# radial spoke assembly

Organism: Gallus gallus
Source: Gene Ontology annotations
Aspect: biological process
Evidence codes: IEA electronic annotation

The aggregation, arrangement and bonding together of a set of components to form the radial spoke, a protein complex that links the outer microtubule doublet of the ciliary or flagellum axoneme with the sheath that surrounds the central pair of microtubules.

Genes annotated directly (1):
- LRRC23 (leucine rich repeat containing 23): involved in, IEA

Identifier: GO:0062177
Parent terms: is a protein-containing complex assembly; part of axoneme assembly
